GO term: 5S class rRNA transcription by RNA polymerase III
Species: Mus musculus
Database: Gene Ontology annotations
Description: The synthesis of 5S ribosomal RNA (rRNA), or an equivalent rRNA, from a DNA template by RNA polymerase III (Pol III), originating at a type 1 RNA polymerase III promoter.
Identifier: GO:0042791
Synonyms: 5S rRNA transcription
Parent terms: is a transcription by RNA polymerase III; is a rRNA transcription
Aspect: biological process
Evidence codes: IBA biological aspect of ancestor

Genes annotated directly (3):
- Gtf3c5 (general transcription factor IIIC, polypeptide 5): involved in, IBA
- Gtf3c2 (general transcription factor IIIC, polypeptide 2, beta): involved in, IBA
- Gtf3c1 (general transcription factor III C 1): involved in, IBA
